# Palpitations, Ctcae

Organism: Homo sapiens
Source: Harmonizome dataset DisGeNET Gene-Phenotype Associations
Set type: phenotype
Association: gene-phenotype associations curated from genetic association studies
Measurement: genetic association by data aggregation from genome-wide association and other genetic association studies

Genes (64):
- POPDC1 (popeye domain cAMP effector 1)
- SDHD (succinate dehydrogenase complex subunit D)
- TMEM127 (transmembrane protein 127)
- MEN1 (menin 1)
- NPPA (natriuretic peptide A)
- CAV3 (caveolin 3)
- RRM2B (ribonucleotide reductase regulatory TP53 inducible subunit M2B)
- POLG2 (DNA polymerase gamma 2, accessory subunit)
- CLCNKB (chloride voltage-gated channel Kb)
- CAVIN1 (caveolae associated protein 1)
- CDH23 (cadherin related 23)
- SLC12A3 (solute carrier family 12 member 3)
- JPH2 (junctophilin 2)
- CNBP (CCHC-type zinc finger nucleic acid binding protein)
- KIF1B (kinesin family member 1B)
- KCNJ18 (potassium inwardly rectifying channel subfamily J member 18)
- NR2F2 (nuclear receptor subfamily 2 group F member 2)
- DSG2 (desmoglein 2)
- SDHAF2 (succinate dehydrogenase complex assembly factor 2)
- MAX (MYC associated transcriptional regulator X)
- TMEM43 (transmembrane protein 43)
- MDH2 (malate dehydrogenase 2)
- GATA4 (GATA binding protein 4)
- SDHC (succinate dehydrogenase complex subunit C)
- ISCU (iron-sulfur cluster assembly enzyme)
- KCNE2 (potassium voltage-gated channel subfamily E regulatory subunit 2)
- PPARG (peroxisome proliferator activated receptor gamma)
- DAXX (death domain associated protein)
- ATRX (ATRX chromatin remodeler)
- SCN9A (sodium voltage-gated channel alpha subunit 9)
- GATA6 (GATA binding protein 6)
- POLG (DNA polymerase gamma, catalytic subunit)
- PKP2 (plakophilin 2)
- SCN5A (sodium voltage-gated channel alpha subunit 5)
- GYG1 (glycogenin 1)
- CRELD1 (CRELD disulfide isomerase 1)
- GABRA3 (gamma-aminobutyric acid type A receptor subunit alpha3)
- KCNQ1 (potassium voltage-gated channel subfamily Q member 1)
- FOS (Fos proto-oncogene, AP-1 transcription factor subunit)
- CACNA2D1 (calcium voltage-gated channel auxiliary subunit alpha2delta 1)
- VHL (von Hippel-Lindau tumor suppressor)
- KCNA5 (potassium voltage-gated channel subfamily A member 5)
- MYL3 (myosin light chain 3)
- TP53 (tumor protein p53)
- CAV1 (caveolin 1)
- DLST (dihydrolipoamide S-succinyltransferase)
- SLC25A11 (solute carrier family 25 member 11)
- KCNJ2 (potassium inwardly rectifying channel subfamily J member 2)
- PRKAG2 (protein kinase AMP-activated non-catalytic subunit gamma 2)
- TET2 (tet methylcytosine dioxygenase 2)
- SLC25A4 (solute carrier family 25 member 4)
- TWNK (twinkle mtDNA helicase)
- SDHA (succinate dehydrogenase complex flavoprotein subunit A)
- MYL2 (myosin light chain 2)
- MYL4 (myosin light chain 4)
- KCNH2 (potassium voltage-gated channel subfamily H member 2)
- SDHB (succinate dehydrogenase complex iron sulfur subunit B)
- FH (fumarate hydratase)
- KCND3 (potassium voltage-gated channel subfamily D member 3)
- DSC2 (desmocollin 2)
- BSCL2 (BSCL2 lipid droplet biogenesis associated, seipin)
- RET (ret proto-oncogene)
- AGPAT2 (1-acylglycerol-3-phosphate O-acyltransferase 2)
- CACNA1S (calcium voltage-gated channel subunit alpha1 S)

Link: https://www.disgenet.org/browser/0/1/0/C3160712
